GO term: release of matrix enzymes from mitochondria
Species: Mus musculus
Database: Gene Ontology annotations
Description: The process in which enzymes, such as aspartate aminotransferase, are enabled to move from the mitochondrial matrix into the cytosol, as part of the apoptotic process.
Identifier: GO:0032976
Parent terms: is a apoptotic mitochondrial changes
Aspect: biological process
Evidence codes: IEA electronic annotation; ISO sequence orthology; ISS sequence or structural similarity

Genes annotated directly (1):
- Bax (BCL2-associated X protein): involved in, ISS; IEA; ISO
